Organism: Mus musculus (genes given as human orthologs)
Source: Harmonizome dataset MPO Gene-Phenotype Associations
Set type: phenotype
Association: gene-phenotype associations from phenotyping studies of knockout mice
Measurement: association by various assays depending on phenotype

Genes (13):
APC, CCDC169-SOHLH2, CDK2, FSHR, HELQ, KL, MAD2L2, MCPH1, NOBOX, PROKR2, PTPN6, RAD21L1, SAFB

Gene list: ovary atrophy
acquired diminution of the size of the ovaries associated with wasting as from death and reabsorbtion of cells, diminished cellular proliferation, decreased cellular volume, pressure, ischemia, malnutrition, reduced function or malfunction, or hormonal changes (Mammalian Phenotype Ontology, MP_0004833)
Link: http://www.informatics.jax.org/searches/Phat.cgi?id=MP:0004833
